# msl-2 (male-specific lethal 2) (part 2 of 2)

Organism: Drosophila melanogaster
Source: GTRD 18.06
Method: at least one ChIP-seq meta-cluster of the factor in the promoter, -1000 to +100 bp from the transcription start site

Bound genes, continued:
Gclm, GCS2alpha, Gdap2, gdl, GEFmeso, gek, Gem3, Gen, Gfat2, Gga, ghi, GIIIspla2, Gint3, Gip, Girdin, Git, GLaz, GlcAT-S, glec, Glg1, Gli, GlnRS, glo, Glo1, Glos,
GluProRS, GluRS-m, Glut4EF, Glyat, Glyp, Gmap, Gmppa, Gmppb, Gnf1, Gnpat, Gnpnat, Gnptab, goe, gol, Golgin97, Got2, Gp150, Gp93, Gpat4, gpp, Gprk1, Gprk2, Gr21a, Graf, Grip71,
Grip84, Grip91, grn, grnd, gro, grp, Grp170, grsm, Grx5, Gs2, GstD11, GstE12, GstE13, GstE14, GstO1, GstO2, GstT3, Gtpx, gudu, Gug, gukh, gus, gw, GXIVsPLA2, Gyc76C,
Gyf, gzl, H, H15, Hacd2, Hacl, hang, Hap40, Haspin, hay, HBS1, Hcf, HDAC1, HDAC4, HDAC6, hdm, Hecw, Hel89B, Hem, HemK2, hep, heph, her, HERC2, Herc4,
Hers, Hexo2, hfp, hfw, Hgsnat, Hil, HIP, HIP-R, Hipk, Hira, His-Psi:CR31614, His1:CG33804, His2Av, His3.3A, His3.3B, His4r, HisCl1, HisRS, HisT, hiw, Hk, Hmbs, Hmgcr, Hmgs, HmgZ,
Hml, Hmr, Hmt-1, Hmt4-20, Hmu, Hnf4, HnRNP-K, hog, homer, hop, HP1D3csd, HP5, Hph, hpo, hppy, hpRNA:CR18854, HPS4, Hr39, Hr96, Hrb87F, Hrb98DE, hrg, hrm, Hrs, Hs2st,
Hs6st, Hsc20, Hsc70-3, Hsc70-4, Hsc70-5, Hsdl2, Hsp110, Hsp22, Hsp60A, Hsp67Ba, Hsp67Bc, Hsp68, HSPC300, hth, htk, HtrA2, hts, htt, Hus1-like, HUWE1, hyd, Hydr1, hyx, I-2, Ice1,
icln, Ide, Idgf3, Idh, Idh3a, Idh3b, Idh3g, Idi, if, ifc, Ifrd1, IFT52, IKKbeta, IKKepsilon, IleRS, IleRS-m, Ilk, Ilp5, IM18, imd, Iml1, Imp, ImpE3, inaE, inc,
indra, Indy, Ing3, Ino80, INPP5E, InR, IntS11, IntS12, IntS3, IntS6, IntS8, Invadolysin, Ip259, IP3K1, IP3K2, IPIP, Ipk1, iPLA2-VIA, Ipp, Irbp18, Irc, Ire1, Irk1, Irk3, Iru,
IscU, Iswi, Itgbn, Itpr, ix, jagn, jar, Jarid2, Jasper, jb, jet, Jheh1, JhI-21, jigr1, jing, JMJD4, JMJD6, JMJD7, Jon65Ai, Josd, jp, Jra, jub, jumu, Jupiter,
jvl, Kap-alpha3, Kap3, Karybeta3, Kat60, kat80, kay, Kaz, Kcmf1, Kdm3, Kdm5, kdn, Keap1, Kebab, kek1, kek4, kel, kermit, Khc-73, kibra, Kif3C, kipf, kis, kkv, klar,
KLHL18, Klp10A, Klp31E, Klp3A, Klp67A, Klp98A, KP78a, KP78b, Kpc1, Kpc2, Kr-h2, kra, Krn, krz, ksh, kst, Kua, kug, kuk, Kul, kune, kuz, kz, l(1)10Bb, l(1)G0004,
l(1)G0196, l(1)G0289, l(1)G0320, l(2)05714, l(2)dtl, l(2)gd1, l(2)gl, l(2)k05911, l(2)k09022, l(2)k09848, l(2)k09913, l(2)k10201, l(2)k14505, l(2)SH0834, l(3)05822, l(3)72Dp, l(3)73Ah, l(3)76BDm, l(3)L1231, l(3)psg2, L2HGDH, La, Lac, lace, Lamp1,
Lamtor1, Lamtor2, Lamtor5, LanA, LanB1, LanB2, lap, Lap1, Lar, larp, Larp4B, Larp7, Las, Lasp, lbe, lbk, Ldh, lds, Leash, lectin-22C, lectin-28C, Lerp, LeuRS-m, levy, lgs,
lic, lig, lili, lilli, Lim1, lin, lin-52, Lint-1, Liprin-alpha, Liprin-beta, Lk6, lncRNA:CR30055, lncRNA:CR31044, lncRNA:CR32218, lncRNA:CR32368, lncRNA:CR32582, lncRNA:CR32660, lncRNA:CR33963, lncRNA:CR41257, lncRNA:CR42646, lncRNA:CR42657, lncRNA:CR42719, lncRNA:CR42861, lncRNA:CR43130, lncRNA:CR43144,
lncRNA:CR43148, lncRNA:CR43241, lncRNA:CR43242, lncRNA:CR43256, lncRNA:CR43431, lncRNA:CR43493, lncRNA:CR43496, lncRNA:CR43626, lncRNA:CR43654, lncRNA:CR43656, lncRNA:CR43685, lncRNA:CR43686, lncRNA:CR43765, lncRNA:CR43808, lncRNA:CR43857, lncRNA:CR43900, lncRNA:CR43911, lncRNA:CR43958, lncRNA:CR43985, lncRNA:CR44056, lncRNA:CR44068, lncRNA:CR44092, lncRNA:CR44103, lncRNA:CR44127, lncRNA:CR44172,
lncRNA:CR44206, lncRNA:CR44209, lncRNA:CR44299, lncRNA:CR44316, lncRNA:CR44392, lncRNA:CR44410, lncRNA:CR44415, lncRNA:CR44440, lncRNA:CR44441, lncRNA:CR44458, lncRNA:CR44503, lncRNA:CR44517, lncRNA:CR44518, lncRNA:CR44556, lncRNA:CR44619, lncRNA:CR44662, lncRNA:CR44679, lncRNA:CR44701, lncRNA:CR44712, lncRNA:CR44713, lncRNA:CR44714, lncRNA:CR44717, lncRNA:CR44759, lncRNA:CR44762, lncRNA:CR44763,
lncRNA:CR44784, lncRNA:CR44809, lncRNA:CR44814, lncRNA:CR44816, lncRNA:CR44831, lncRNA:CR44842, lncRNA:CR44885, lncRNA:CR44895, lncRNA:CR44904, lncRNA:CR44933, lncRNA:CR44966, lncRNA:CR44986, lncRNA:CR44994, lncRNA:CR45018, lncRNA:CR45082, lncRNA:CR45168, lncRNA:CR45181, lncRNA:CR45183, lncRNA:CR45187, lncRNA:CR45201, lncRNA:CR45212, lncRNA:CR45215, lncRNA:CR45233, lncRNA:CR45267, lncRNA:CR45277,
lncRNA:CR45298, lncRNA:CR45321, lncRNA:CR45352, lncRNA:CR45433, lncRNA:CR45444, lncRNA:CR45463, lncRNA:CR45471, lncRNA:CR45472, lncRNA:CR45474, lncRNA:CR45530, lncRNA:CR45618, lncRNA:CR45632, lncRNA:CR45640, lncRNA:CR45660, lncRNA:CR45670, lncRNA:CR45939, lncRNA:CR46009, lncRNA:CR46075, lncRNA:CR46250, lncRNA:CR46257, lncRNA:CR46258, lncRNA:CR46268, lncRNA:Hsromega, lncRNA:iab8, lncRNA:marge,
lncRNA:roX1, lncRNA:yar, Lnk, Lnpk, lobo, loco, loj, lola, lolal, lost, LPCAT, Lpin, Lpt, lqf, lqfR, Lrch, LRP1, Lrp4, Lrpprc2, LRR, Lrr47, Lrrk, Lsd-2, LSm3, LSm7,
lsn, lt, Ltn1, LTV1, lute, lva, LysB, LysRS, m-cup, M6, Mad1, mad2, Madm, maf-S, Maf1, MAGE, mago, MagR, mahe, mahj, mam, MAN1, Map205, MAPk-Ak2, Mapmodulin,
Marf, Marf1, mars, mask, Mat1, Mau2, mbc, MBD-R2, mbf1, Mbs, mbt, Mccc1, Mcm5, Mcm6, Mcm7, MCTS1, MCU, Mdh1, Mdh2, mdu, mdy, me31B, Mec2, MED1, MED10,
MED19, MED21, MED25, MED26, MED27, MED30, MED7, MED9, Mef2, mEFTs, Megf8, mei-217, mei-218, mei-38, mei-41, mei-P26, mei-W68, Meics, meigo, Meltrin, Men, Men-b, MEP-1, MESK2, meso18E,
MESR4, MESR6, MetRS, Mettl3, mew, Mfe2, mfrn, MFS10, MFS15, MFS16, MFS17, MFS18, Mgat1, Mgat2, Mgat3, mge, Mgtor, mh, Mhcl, mi, Mi-2, mib1, Mic26-27, MICU1, mIF2,
mIF3, Miga, milt, mino, mip120, mip130, Mipp2, mir-279, mir-2b-2, mir-303, mir-34, mir-3643, mir-3645, mir-4910, mir-4918, mir-4942, mir-4949, mir-4957, mir-4958, mir-4962, mir-4968, mir-4971, mir-4974, mir-4978, mir-4981,
mir-9373, mir-9380, mir-9384, mir-982, mir-995, Mitf, Mitofilin, mkg-p, Mkk4, MKP-4, Mks1, Mlc-c, mldr, mle, Mms19, mms4, Mnat9, mnb, MnM, Mnr, Mob2, Mob4, Moca-cyp, Mocs1, mod,
mod(mdg4), modSP, Moe, mof, Mondo, moody, mor, Mos, Mov10, Mpc1, Mpcp2, Mppe, Mps1, mRF1, mri, mrj, Mrm2, MRP, Mrp4, mRpL1, mRpL11, mRpL13, mRpL14, mRpL16, mRpL2,
mRpL22, mRpL23, mRpL24, mRpL28, mRpL3, mRpL32, mRpL33, mRpL34, mRpL35, mRpL39, mRpL4, mRpL40, mRpL41, mRpL42, mRpL45, mRpL47, mRpL51, mRpL52, mRpL53, mRpL54, mRpL55, mRpL9, mRpS10, mRpS14, mRpS16,
mRpS17, mRpS18B, mRpS18C, mRpS21, mRpS23, mRpS24, mRpS25, mRpS30, mRpS34, mRpS6, mRpS7, mRpS9, mRRF2, mrt, msb1l, MSBP, msk, msl-1, msl-2, msl-3, msn, Msp300, msps, MsR1, MsR2,
MsrA, Mst36Fa, Mst85C, mt:ATPase6, mt:ATPase8, mt:ND5, mt:tRNA:Asp-GTC, mt:tRNA:His-GTG, mt:tRNA:Lys-CTT, MTA1-like, Mtap, mtd, MTF-1, mtgo, mth, Mthfs, mthl1, mthl10, mthl14, mthl15, mthl2, Mtl, mtm, MtnA, Mtp,
Mtpalpha, mts, mtSSB, mTTF, mtTFB2, muc, mud, Mul1, Mulk, Mur11Da, Mur2B, mus301, muskelin, Muted, Mvb12, Mvd, Mvk, Mvl, mxc, mxt, Myb, Mybbp1A, Myd88, myo, Myo31DF,
Myo61F, MYPT-75D, mys, N, Naa15-16, Naa20A, Naa30A, Naa40, nac, Nacalpha, nAChRalpha6, NaCP60E, Nadk1a, Nadk1b, Nadsyn, nan, nanos, NANS, NaPi-III, Naprt, Nasp, NAT1, Naxe, NC2alpha, ncd,
nclb, ND-13A, ND-13B, ND-18, ND-19, ND-20, ND-24, ND-49, ND-51, ND-75, ND-ACP, ND-AGGG, ND-ASHI, ND-B14.5A, ND-B14.7, ND-B17, ND-B18, ND-B8, ND-MLRQ, ND-MWFE, ND-PDSW, Ndc80, Ndfip, NdufA3, NdufV3,
neb, Neb-cGP, Nedd4, Nedd8, nej, Nelf-A, NELF-B, Nelf-E, Nemp, nemy, nenya, Nep1, Nepl8, Nf-YA, Nf-YB, Nf-YC, Nf1, NFAT, Nhe2, Nhe3, NHP2, NijB, Nin, NiPp1, Nipped-A,
Nipped-B, Nipsnap, Nmda1, Nmdar1, Nmdmc, nmdyn-D6, Nmnat, nmo, Nmt, Nnf1a, Noa36, noc, Noc3, nocte, nod, noi, nolo, Non1, nonA, nonA-l, nonC, Nop10, Nop17l, Nop60B, norpA,
not, Not1, Not3, Np, Npc1a, Npc2a, Npc2b, Npl4, Nprl3, Nrg, nrv1, nrv2, nrv3, Nrx-1, Ns3, NSD, Nse4, Nsf2, nsl1, Nt5a, Nt5c, Ntan1, Ntf-2, Ntmt, NTPase,
Nuak, Nubp2, Nubpl, NUCB1, nudC, nuf, Nuf2, Nup153, Nup205, Nup35, Nup37, Nup44A, Nup58, Nup75, Nup93-1, Nup98-96, Nxf3, nxf4, O-fut2, oaf, Oat, Oatp30B, obe, oc, ocm,
Ocrl, Oda, Ogdh, Ogg1, okr, Oli, omd, opa, Opbp, opm, Optix, Orai, orb, Orc4, Orc5, orion, ORMDL, osa, Oseg6, osi, Ost48, OstDelta, otp, out, ova,
ox, OXA1L, oxt, oys, p, p120ctn, p23, p24-1, p38a, p38b, p47, P58IPK, P5cr-2, pAbp, Pabp2, pad, Paf-AHalpha, Paics, Paip2, Pak, Pal1, pall, pan, PAN2, PAN3,
Panx, papi, PAPLA1, par-1, par-6, Paris, park, Parp1, pasi1, pasi2, Past1, Pat1, Patj, Patr-1, Patronin, Pax, pbl, Pbp49, Pbp95, Pc, Pcd, Pcf11, Pcif1, pcm, PCNA,
PCNA2, pcs, pcx, Pcyt1, PDCD-5, Pde11, Pde8, Pde9, pdgy, Pdhb, Pdp, Pdrg1, pds5, Pdss2, PDZ-GEF, Pdzd8, pea, Pect, PEK, peng, Pep, Pepck1, Pex1, Pex11c, Pex13,
Pex14, Pex16, Pex3, Pez, Pfdn5, Pfdn6, Pfk, Pfrx, Pgant1, Pgant4, Pgant6, Pgant7, PGAP1, PGAP5, Pgd, Pgi, Pgls, Pglym78, Pgm1, PGRP-LA, PGRP-LF, ph-d, ph-p, PH4alphaEFB, Phb2,
PheRS-m, Phf7, PhKgamma, pho, phr6-4, phtf, PI31, Pi3K21B, Pi3K59F, Pi3K68D, Pi3K92E, Pi4KIIalpha, Pi4KIIIalpha, pico, pie, Pif1, Pif1A, Pif1B, PIG-B, PIG-C, PIG-M, PIG-N, PIG-O, PIG-P, PIG-Q,
PIG-T, PIG-Wa, pigs, Pih1D1, Pink1, Pino, PIP4K, pira, Pis, Pisd, pit, Pits, Pitslre, pk, Pka-C1, Pka-C3, pkaap, Pkc98E, Plap, Plc21C, Pld3, Pldn, PlexA, PlexB, Pli,
Plod, Plp, plu, plx, PMCA, Pms2, pn, Pngl, Pnn, PNPase, pnr, pnt, PNUTS, Poc1, pod1, Pof, PolA1, PolA2, POLDIP2, PolE1, PolI, polo, PolQ, Polr1B, Polr1E,
Polr2A, Polr2E, Polr2F, Polr2H, Polr2J, Polr3C, Polr3E, Polr3F, Polr3H, PolrMT, PolZ1, PolZ2, Pomp, Pop1, Pop2, Pop4, porin, Poxm, Pp1-87B, Pp2A-29B, Pp2B-14D, Pp2C1, Pp4-19C, Ppa, Ppat-Dpck,
Ppcdc, Ppcs, ppk29, PPP4R2r, Ppt1, Ppt2, PpV, pr, prage, PRAS40, prd1, pre-mod(mdg4)-AA, pre-mod(mdg4)-N, pre-mod(mdg4)-O, prel, Prestin, primo-1, PRL-1, prod, promL, Prosalpha3, Prosalpha4, Prosalpha5, Prosalpha6, Prosalpha7,
Prosap, Prosbeta1, Prosbeta2, Prosbeta3, Prp3, Prp5, Prp8, Prtl99C, prtp, Prx2, Prx4, Prx6a, Prx6b, Prx6c, ps, Psa, Psc, Psf3, Psn, psq, Pstk, ptc, Pten, pths, Ptip,
PTP-ER, Ptp10D, Ptp4E, Ptp61F, Ptp69D, Ptpa, Ptpmeg, Ptpmeg2, Ptx1, puc, puml, Pur-alpha, Pus1, Pus10, Pus7, put, Pvr, px, Pxt, PyK, Pym, Pyroxd1, pzg, QIL1, qless,
qm, qtc, r, r-l, Rab1, Rab10, Rab11, Rab18, Rab2, Rab21, Rab23, Rab26, Rab27, Rab3-GAP, Rab30, Rab35, Rab39, Rab40, Rab8, Rabex-5, RabGGTa, RabGGTb, RabX1, Rack1, Rad1,
Rad23, Raf, RagC-D, Rai1, Rala, Ran, Ranbp16, Ranbp21, RanBPM, RanGAP, ranshi, Rap1, Rap2l, RapGAP1, raptor, ras, Ras64B, Ras85D, raskol, Rassf, raw, rb, Rb97D, Rbbp5, Rbcn-3B,
Rbf, Rbf2, Rbfox1, Rbsn-5, Rca1, Rcc1, Rcd-1, Rcd1, Rcd5, rdgA, rdgBbeta, rdog, rdx, Reck, RecQ4, RecQ5, ref(2)P, Ref1, REG, Reg-2, Reg-5, Regnase-1, regucalcin, Rel, Remo,
Rep, Reps, REPTOR-BP, retm, Rev1, RFeSP, Rfk, Rfx, rg, rgn, rgr, Rh5, Rhau, Rheb, rho, rho-7, Rho1, RhoBTB, RhoGAP100F, RhoGAP15B, RhoGAP16F, RhoGAP18B, RhoGAP19D, RhoGAP54D, RhoGAP71E,
RhoGAP93B, RhoGAPp190, RhoGDI, RhoGEF3, RhoU, RIC-3, ric8a, Rich, rictor, Rif1, Rift, rig, Rilpl, Rim2, RIOK1, RIOK2, Rip11, Ripalpha, rl, Rlb1, Rm62, Rme-8, RN-tre, RNASEK, RNaseZ,
Rnf11, RNF220, rno, Rnp4F, ro, robo1, robo2, Roc1a, Roe1, roh, Rok, Rop, roq, row, Rph, RpL10, RpL10Ab, RpL11, RpL12, RpL13A, RpL14, RpL15, RpL17, RpL18A, RpL19,
RpL21, RpL22, RpL23, RpL23A, RpL24, RpL24-like, RpL26, RpL27, RpL27A, RpL28, RpL29, RpL3, RpL30, RpL31, RpL32, RpL34a, RpL34b, RpL35, RpL35A, RpL36, RpL36A, RpL37-1, RpL37A, RpL38, RpL39,
RpL41, RpL5, RpL6, RpL7, RpL7-like, RpL7A, RpL8, RpLP0, RpLP0-like, RpLP2, Rpn1, Rpn10, Rpn11, Rpn13, Rpn2, Rpn6, Rpn8, Rpn9, Rpp14a, Rpp20, Rpp21, RpS10a, RpS10b, RpS11, RpS14a,
RpS14b, RpS15, RpS15Aa, RpS16, RpS17, RpS18, RpS19a, RpS2, RpS20, RpS21, RpS23, RpS24, RpS26, RpS27, RpS27A, RpS28a, RpS28b, RpS29, RpS3, RpS30, RpS3A, RpS4, RpS5a, RpS6, RpS7,
RpS8, RpS9, Rpt3, Rpt4, Rpt6, Rrp40, Rrp42, Rrp47, Rrp5, Rs1, Rsbp15, Rsf1, rsh, Rsph1, RtcB, Rtel1, rtet, Rtf1, RtGEF, Rtnl1, rtv, Rubicon, rudhira, rumi, rump,
rumpel, rut, rux, RyR, S, S6kII, S6KL, Saf-B, SamDC, san, sano, Sans, Sap-r, Sap30, Sap47, Sar1, Sara, Sas10, sax, sba, sbb, Sbds, Sbf, sbr, Sc2,
SC35, SCaMC, scaRNA:MeU5-G38, SCCRO, SCCRO3, SCCRO4, scf, schlank, Scm, scny, SCOT, ScpX, scra, scramb1, scramb2, scrib, Scsalpha1, ScsbetaA, ScsbetaG, scyl, Sdc, SdhA, SdhC, sds22, sdt,
sea, Sec10, Sec13, Sec15, Sec16, Sec20, Sec22, Sec23, Sec24CD, Sec3, Sec5, Sec61alpha, Sec61beta, Sec61gamma, Sec8, Secp43, SecS, sei, SelG, SelR, Sema1b, Sema2a, Sema5c, senju, Septin1,
Septin4, Serinc, sesB, Sesn, Set, Set1, Set2, Set8, Setd3, Setx, SF2, Sf3a1, Sf3b2, Sf3b3, Sf3b6, sfl, Sfmbt, Sfp24F, Sfxn1-3, Sfxn2, Sgf29, sgg, sgl, sgll, Sgs3,
Sgt, Sgt1, SH3PX1, Shawn, Shc, shg, shi, Shmt, shop, shot, shtd, shv, sicily, sick, side-II, side-VII, SIDL, sigmar, Sik2, Sik3, simj, Sin1, Sin3A, sina, Sirt1,
Sirt2, Sirt4, Sirup, siz, Sk2, skd, Ski6, SkpA, SkpB, sktl, sky, sl, slam, Slbp, Slc25A46a, sle, slgA, Slh, sli, Slik, slim, Slip1, SLIRP1, SLIRP2, Slmap,
slmb, slmo, sloth1, sloth2, slpr, Slu7, slv, smash, SMC1, SMC3, SMC5, SmD1, SmD2, SmD3, SmE, smg, Smg5, smid, smo, Smr, Sms, SMSr, Smu1, Smyd3, Smyd4-4,
sn, Snapin, sncRNA:204, sncRNA:641, sncRNA:CR43603, snf, SNF4Agamma, sno, Snoo, snoRNA:185, snoRNA:229, snoRNA:2R:9445205, snoRNA:2R:9445410, snoRNA:M, snoRNA:Me18S-A1576, snoRNA:Me18S-A469, snoRNA:Me18S-C1096, snoRNA:Me18S-C1366, snoRNA:Me18S-C1968, snoRNA:Me18S-C419, snoRNA:Me18S-G1620, snoRNA:Me28S-A1322, snoRNA:Me28S-A2113, snoRNA:Me28S-A774a, snoRNA:Me28S-A774b,
snoRNA:Me28S-C2645a, snoRNA:Me28S-C2645b, snoRNA:Me28S-C2645c, snoRNA:Me28S-C3227a, snoRNA:Me28S-C3227b, snoRNA:Me28S-C3420a, snoRNA:Me28S-G2173, snoRNA:Me28S-G3081a, snoRNA:Me28S-G3255a, snoRNA:Me28S-G980, snoRNA:Me28S-U1848, snoRNA:Me28S-U2134a, snoRNA:Me28S-U2134b, snoRNA:Me28S-U3344a, snoRNA:Or-aca2, snoRNA:Or-aca4, snoRNA:Or-aca5, snoRNA:Or-CD11a, snoRNA:Or-CD11b, snoRNA:Or-CD11c, snoRNA:Or-CD8, snoRNA:Psi18S-1086, snoRNA:Psi18S-1275, snoRNA:Psi18S-1295, snoRNA:Psi18S-1347a,
snoRNA:Psi18S-1347b, snoRNA:Psi18S-920, snoRNA:Psi28S-1153, snoRNA:Psi28S-1175a, snoRNA:Psi28S-1232, snoRNA:Psi28S-2442a, snoRNA:Psi28S-2444, snoRNA:Psi28S-2562, snoRNA:Psi28S-2626, snoRNA:Psi28S-2648, snoRNA:Psi28S-2949, snoRNA:Psi28S-3308, snoRNA:Psi28S-3327a, snoRNA:Psi28S-3342, snoRNA:U14:30Ea, snoRNA:U14:30Eb, snoRNA:U3:9B, snoRNA:U49:66Da, snoRNA:U49:66Db, Snp, snRNA:LU, snRNA:U11, snRNA:U12, snRNA:U1:21D, snRNA:U1:95Ca,
snRNA:U5:34A, snRNA:U5:63BC, snRNA:U6:96Ac, snRNP-U1-70K, snRNP-U1-C, SNRPG, Snx27, Snx3, Socs16D, Socs36E, Sod1, Sod2, sofe, sol, solo, Son, sordd1, Sos, Sou, sowah, Sox102F, Sox14, Sox21b, SoxN, SP1173,
sp3, spag, spartin, Spase12, Spase22-23, Spc25, spdi, SpdS, Spec2, spen, Spf30, Spf45, spg, spi, spidey, spin, spir, spirit, Sply, Spn, spn-A, spn-B, spn-D, spn-F, Spn27A,
Spn28Db, Spn77Bb, Spn88Eb, SPoCk, spoon, SppL, Spred, spri, Sps1, Sps2, Spt-I, Spt20, Spt3, Spt6, Spt7, spz, sqh, Sqor, squ, sr, sra, Sras, Src42A, Src64B, SREBP,
Srg3, srl, srp, Srp14, Srp19, Srp54k, Srp9, SrpRalpha, SrpRbeta, Srrm1, Sry-delta, Ssadh, ssh, Ssl1, ssp2, ssp3, SsRbeta, ssx, sta, stas, Stat92E, stc, step, stg, sti,
stil, Stim, Sting, stj, stl, Stlk, stops, Strica, Strip, Stt3A, Stt3B, sturkopf, stwl, stx, sty, Su(dx), su(f), Su(fu), Su(H), su(sable), Su(Tpl), Su(var)2-HP2, Su(var)3-3, su(w[a]), Su(z)12,
Su(z)2, subdued, Sulf1, Sumo, sun, superdeath, Sur-8, Surf1, sut1, SuUR, Suv3, Svil, Svip, sw, swa, swi2, SWIP, Swip-1, sws, Sws1, sxc, Sxl, Syb, syd, Sym,
Syn2, Syt14, Syx13, Syx16, Syx17, Syx18, Syx1A, T48, tacc, Taf1, TAF1B, TAF1C-like, Taf7, Taf8, Taf9, tai, Tailor, Tak1, Taldo, tamo, Tango10, Tango14, Tango2, Tango4, Tango5,
tant, Tao, Tap42, tapas, Tapdelta, tara, Targ3, Task6, tay, TBC1D23, Tbca, Tbcd, Tbh, TBPH, Tcs5, Tcs6, Tctp, Tdg, Tdrd3, tefu, Teh1, tej, temp, tex, Tfb1,
TfIIA-S, TfIIB, TfIIEalpha, TfIIS, Tg, Tgi, tgo, TH1, THADA, tHMG1, thr, Tif-IA, Tim10, Tim17b, Tim17b1, Tim23, Tim8, Tim9b, timeout, Tip60, Tis11, tko, Tlk, Tm1, TM9SF2,
TM9SF3, Tmem18, TMEM216, Tmem43, Tmep, Tmf, Tmhs, Tmtc3, Tnpo, Tnpo-SR, Tob, toc, tok, Tom20, Tom40, Tom7, Tomosyn, Top1, Top2, Top3beta, tow, toy, TP53INP, Tpc1, Tpi,
TppII, Tpr2, Tpst, Tpt, tra2, Traf6, tral, TRAM, Trap1, trbd, trc, Trc8, Tre1, Trf2, Trf4-1, trh, trio, Trissin, Trm1, Trmt112, Trmt61, tRNA:Ala-AGC-2-1, tRNA:Ala-AGC-2-8, tRNA:Ala-CGC-1-2, tRNA:Ala-CGC-1-3,
tRNA:Ala-TGC-1-1, tRNA:Arg-TCG-1-1, tRNA:Arg-TCG-2-2, tRNA:Glu-TTC-1-4, tRNA:Ile-AAT-2-1Psi, tRNA:iMet-CAT-1-4, tRNA:iMet-CAT-1-5, tRNA:Met-CAT-1-1, tRNA:Pro-CGG-1-1, tRNA:Pro-CGG-2-3, tRNA:Ser-AGA-3-2, tRNA:Ser-CGA-1-3, tRNA:Thr-AGT-1-4, tRNA:Trp-CCA-2-2, tRNA:Trp-CCA-2-4, tRNA:Trp-CCA-2-6, tRNA:Tyr-GTA-1-7, tRNA:Tyr-GTA-1-8, tRNA:Val-CAC-1-1, Trp1, Trpgamma, Trpm, TrpRS, trr, trus,
trx, Trx2, Trxr1, TrxT, Try29F, tsh, Tsp26A, Tsp39D, Tsp42Ed, Tsp42Ee, Tsp42Ef, Tsp86D, Tsp96F, Tsp97E, tsr, tsu, Ttc19, Ttc7, Ttd14, tth, ttk, TTLL12, TTLL4A, TTLL5, ttm50,
ttv, tty, tud, tum, tun, tweek, twin, twit, Txl, tyf, TyrRS, TyrRS-m, U2A, U2af50, U3-55K, U4-U6-60K, Uba1, Uba3, Uba4, Uba5, Ubc6, Ubc7, UbcE2H, UbcE2M, Ube3a,
Ube4B, Ubi-p5E, Ubi-p63E, UBL3, Ubqn, Ubr1, Uch-L5, Uck, Ufc1, Ufd1, Ufd4, Ufl1, Ugalt, UGP, Ugt316A1, Uhg1, Uhg2, Uhg3, Uhg4, Uhg5, UK114, Ulp1, unc, unc-104, Unc-115a,
unc-119, unc-13, unc-4, unc-5, Unc-76, Unc50, unk, Upf1, Upf2, upSET, Uqcc1, UQCR-11, UQCR-14, UQCR-C1, UQCR-C2, UQCR-Q, uri, Uros1, Usf, ush, usp, Usp1, Usp10, Usp12-46, Usp14,
Usp15-31, Usp16-45, Usp2, Usp30, Usp32, Usp39, Usp5, Usp7, Utx, uzip, Vamp7, vap, vari, vas, Vav, velo, vg, Vha13, Vha14-1, Vha16-1, Vha16-5, Vha26, Vha55, Vha68-2, VhaAC39-1,
VhaAC39-2, VhaAC45, VhaM9.7-b, VhaPPA1-1, VhaSFD, vig, vig2, vimar, Vinc, vir, vir-1, vlc, Vm32E, Vml, Vps11, Vps13, Vps16A, Vps2, Vps24, Vps33B, Vps36, Vps39, Vps4, Vps45, Vps52,
Vps60, Vps8, vsg, Vsp37A, Vsx1, Vsx2, vtd, wac, wake, wal, wap, wapl, WASp, waw, wcy, wda, Wdfy2, Wdr24, Wdr37, Wdr62, Wdr81, Wdr92, wds, wech, Wee1,
wg, wgn, wisp, wkd, wls, wmd, wnd, Wnt5, woc, Wsck, wts, wuho, Wwox, xit, XNP, XRCC1, Xrcc2, Xrp1, yata, yem, Yeti, yki, Ykt6, YME1L, Yod1,
Ype, yps, yrt, Ythdc1, z, ZAP3, ZC3H3, Zdhhc8, zfh1, Zfrp8, Zip102B, Zip99C, Ziz, Zmynd8, ZnT41F, ZnT49B, zpg, Zw, Zw10, Zyx
